Organism: Candida parapsilosis CDC317
Source: Gene Ontology annotations
Aspect: molecular function
Evidence codes: IEA electronic annotation

Genes annotated directly (3):
- CDC47 (DNA replication licensing factor MCM7): contributes to, IEA
- CDC54 (MCM DNA helicase complex subunit): contributes to, IEA
- MCM6 (MCM DNA helicase complex subunit): contributes to, IEA

Further genes annotated to more specific terms (7):
SMX4 CPAR2_700210 CPAR2_601900 TIF11 SNP3 CPAR2_502040 LSM6

GO term: single-stranded RNA binding
Binding to single-stranded RNA.
Identifier: GO:0003727
Synonyms: ssRNA binding
Parent terms: is a RNA binding
Child terms with annotated genes: poly-pyrimidine tract binding (6); RNA strand annealing activity (1)
